developmental and epileptic encephalopathy 43
Caenorhabditis elegans, Alliance of Genome Resources disease annotations

A developmental and epileptic encephalopathy characterized by onset in the first year of life of seizures, global developmental delay, and mild to moderate intellectual disability that has material basis in heterozygous mutation in the GABRB3 gene on chromosome 15q11.

Identifier: DOID:0080447
Synonyms: DEE43; early infantile epileptic encephalopathy 43; EIEE43
Parent terms: is a early infantile epileptic encephalopathy; is a autosomal dominant disease; is a developmental and epileptic encephalopathy
Evidence codes: IEA electronic annotation

Associated genes (1):
- gab-1 (Gamma-aminobutyric acid receptor subunit beta): implicated via orthology, IEA based on GABRB3 (Hsa); IEA based on gabrb3 (Dre)
